GO term: protein histidyl modification to diphthamide
Species: Nakaseomyces glabratus CBS 138
Database: Gene Ontology annotations
Description: The modification of peptidyl-histidine to 2'-(3-carboxamido-3-(trimethylammonio)propyl)-L-histidine, known as diphthamide, found in translation elongation factor EF-2. The process occurs in eukaryotes and archaea but not eubacteria.
Identifier: GO:0017183
Synonyms: peptidyl-diphthamide anabolism from peptidyl-histidine; peptidyl-diphthamide biosynthetic process from peptidyl-histidine; peptidyl-diphthamide formation from peptidyl-histidine; peptidyl-diphthamide synthesis from peptidyl-histidine
Parent terms: is a protein modification process
Aspect: biological process
Evidence codes: IEA electronic annotation

Genes annotated directly (1):
- CAGL0J04576g: acts upstream of or within, IEA
